# TP53RK (TP53 regulating kinase)

Organism: Homo sapiens
Source: KEA3, mentha library
Content: binding partners from mentha

Interacting proteins (50):
ELAVL1, UFM1, MTUS2, THG1L, SAE1, CALCOCO2, MTMR10, MDM2, KIFBP, EFL1, CALU, GORASP2, TOM1L1, HSP90AB1, SMS, MBIP, PLPPR2, NIF3L1, MCC, TPRKB, DPP9, DCTN1, LURAP1L, HSP90AA1, WDR4,
EEF2K, SYNE1, TP53, GLRX3, ARPP19, AARSD1, PRAME, CHN2, COMMD10, CLK1, PATJ, NUP43, RPRD1B, CTH, COMMD4, OSGEP, ACTR3, LRRC2, LAGE3, NELL1, STX19, UBA5, ACTR2, MEOX1, VARS1
